Organism: Homo sapiens
Source: miEAA, NPInter precursor

microRNAs (4):
- hsa-mir-1296
- hsa-mir-1303
- hsa-mir-320a
- hsa-mir-6807

microRNA set: RPS16
